Organism: Homo sapiens
Source: Probes & Drugs

Targets (4):
- POLB (DNA polymerase beta): biochemical pActivity 4.65
- FBXO3 (F-box protein 3): biochemical pActivity 4.8
- RAD52 (RAD52 DNA repair protein): biochemical pActivity 4.82
- AMPC: biochemical pActivity 5.9

Compound: PD231070
